Organism: Mus musculus
Source: miEAA, miRTarBase mature

microRNAs (2):
mmu-miR-149-5p, mmu-miR-34c-5p

microRNA set: Vamp2
